# histone deacetylase binding

Organism: Xenopus tropicalis
Source: Gene Ontology annotations
Aspect: molecular function
Evidence codes: IBA biological aspect of ancestor; IEA electronic annotation

Binding to histone deacetylase.

Genes annotated directly (1):
- zmynd15 (zinc finger, MYND-type containing 15): enables, IEA

Genes annotated directly: enables, IBA (14):
brms1l, mier3, phf6, mier1, mta2, suds3, mef2a, mef2d, smyd4, mef2c, brms1, mta1, mier2, bltp3a

Identifier: GO:0042826
Parent terms: is a enzyme binding
